negative regulation of toll-like receptor 9 signaling pathway
Sus scrofa, Gene Ontology annotations

Any process that stops, prevents, or reduces the frequency, rate, or extent of toll-like receptor 9 signaling pathway.

Identifier: GO:0034164
Synonyms: negative regulation of TLR9 signaling pathway; negative regulation of toll-like receptor 9 signalling pathway
Parent terms: is a regulation of toll-like receptor 9 signaling pathway; is a negative regulation of cytoplasmic pattern recognition receptor signaling pathway
Regulates: negatively regulates toll-like receptor 9 signaling pathway
Aspect: biological process
Evidence codes: IEA electronic annotation

Genes annotated directly: involved in, IEA (4):
- PLD4 (phospholipase D family member 4)
- PPT1 (palmitoyl-protein thioesterase 1)
- PLD3 (phospholipase D family member 3)
- RAB7B (RAB7B, member RAS oncogene family)
